Organism: Mus musculus
Source: Gene Ontology annotations
Aspect: biological process
Evidence codes: ISO sequence orthology

Genes annotated directly (1):
- Oxtr (oxytocin receptor): involved in, ISO

Further genes annotated to more specific terms (2):
Eef2k, Pdcd10

GO term: response to anoxia
Any process that results in a change in state or activity of a cell or an organism (in terms of movement, secretion, enzyme production, gene expression, etc.) as a result of a stimulus indicating a decline in oxygen levels to trace amounts, <0.1%.
Identifier: GO:0034059
Synonyms: response to anoxic stress
Parent terms: is a response to stress; is a response to decreased oxygen levels
Child terms with annotated genes: cellular response to anoxia (2)
